Gene list: HDAC2_MCF-7_hg19_1 (part 2 of 2)
Species: Homo sapiens
Database: Harmonizome dataset ENCODE Transcription Factor Binding Site Profiles
Set type: transcription factor binding site profile
Association: gene-transcription factor binding site profile associations by binding of transcription factor near transcription start site of gene in cell line
Measurement: transcription factor DNA-binding by ChIP-seq

Genes, continued:
MIR3913-1, MIR3913-2, MIR3917, MIR3935, MIR3936HG, MIR3960, MIR425, MIR4251, MIR4322, MIR4429, MIR4434, MIR4449, MIR4469, MIR4472-2, MIR4479, MIR4482, MIR4488, MIR4492, MIR4505, MIR4515, MIR4519, MIR4530, MIR4634, MIR4638, MIR4648,
MIR4651, MIR4658, MIR4665, MIR4669, MIR4674, MIR4675, MIR4683, MIR4687, MIR4707, MIR4708, MIR4729, MIR4734, MIR4757, MIR4795, MIR618, MIR675, MIR7-3, MIR7-3HG, MIR759, MIR762, MIR92B, MIR933, MIR937, MIRLET7I, MIS18BP1,
MISO1, MISP, MIX23, MKKS, MKRN2, MKX, MLEC, MLKL, MLLT11, MLLT6, MLPH, MLST8, MLX, MLXIP, MMAA, MMP16, MND1, MNS1, MNT, MNX1, MOB1B, MOB3B, MOB4, MOGS, MORF4L1,
MOSMO, MOSPD2, MOV10, MPC1, MPHOSPH10, MPHOSPH6, MPLKIP, MPP3, MPPE1, MPRIP, MPZL1, MRAS, MRC2, MRI1, MRM3, MROH8, MRPL1, MRPL12, MRPL13, MRPL14, MRPL19, MRPL23-AS1, MRPL28, MRPL3, MRPL34,
MRPL36, MRPL38, MRPL39, MRPL4, MRPL40, MRPL41, MRPL43, MRPL44, MRPL48, MRPL57, MRPL58, MRPS10, MRPS18A, MRPS2, MRPS27, MRPS34, MRPS35, MRPS7, MS4A7, MSH6, MSI2, MSRB1, MSX2, MT2A, MTAP,
MTARC1, MTARC2, MTBP, MTCH1, MTDH, MTERF1, MTERF4, MTF2, MTFMT, MTFP1, MTFR1, MTG2, MTHFD1, MTHFD1L, MTHFD2L, MTHFR, MTIF2, MTIF3, MTMR14, MTMR2, MTMR3, MTMR4, MTMR6, MTMR9, MTR,
MTRFR, MTRR, MTSS1, MTSS2, MTTP, MTURN, MTUS1, MTX1, MUC1, MUC5B, MUCL1, MVD, MXD1, MXD3, MXRA5, MYB, MYBL1, MYC, MYL12A, MYL12B, MYL6B, MYLIP, MYO10, MYO1B, MYO5A,
MYO5C, MYO6, MYPOP, MZT1, N4BP2, N4BP3, NAA10, NAA15, NAA20, NAA35, NAAA, NAB1, NAB2, NACA4P, NADK2, NAGLU, NAGPA, NAMPT, NANP, NANS, NAP1L1, NAPA, NAPB, NAPEPLD, NAV1,
NBAS, NBEAL1, NBN, NBR2, NCALD, NCAPD3, NCAPG2, NCAPH, NCBP1, NCBP2, NCBP3, NCKAP5L, NCOA2, NCOA7, NCOR1, NCOR2, NCS1, NCSTN, NDFIP1, NDFIP2, NDRG1, NDRG3, NDUFA10, NDUFAB1, NDUFAF1,
NDUFAF3, NDUFAF4, NDUFAF6, NDUFAF7, NDUFB2, NDUFC1, NDUFC2, NDUFC2-KCTD14, NDUFS4, NDUFS6, NDUFS7, NEAT1, NEBL, NECAB1, NECAB2, NECTIN4, NEDD1, NEIL3, NEK2, NEK6, NEK7, NEK8, NELFB, NELFCD, NEMF,
NEMP1, NEMP2, NEO1, NEU1, NEURL1B, NEURL2, NEUROD4, NFATC2, NFATC4, NFE2L1, NFE2L2, NFIA, NFIC, NFKB1, NFKB2, NFKBIA, NFKBID, NFYB, NHEJ1, NHLRC2, NHLRC3, NHSL1-AS1, NIBAN1, NICOL1, NINJ1,
NIPAL1, NIPAL2, NIPBL, NIPSNAP1, NIPSNAP3A, NKIRAS2, NKX2-8, NKX3-2, NKX6-1, NLE1, NLRP6, NMB, NMBR, NMD3, NME1, NME1-NME2, NME2, NME3, NME9, NMI, NMNAT1, NMNAT3, NMRK1, NMT1, NOA1,
NOC3L, NOC4L, NOCT, NOD1, NOG, NOL10, NOL7, NOL8, NOM1, NOP14-AS1, NOP53, NOP58, NOP9, NOTCH1, NOTUM, NOXA1, NPAS4, NPAT, NPC1, NPC2, NPDC1, NPHP3, NPHP3-ACAD11, NPHP3-AS1, NPL,
NPM1, NPNT, NPPB, NPPC, NPR3, NQO1, NR1D2, NR1H2, NR1H3, NR2C1, NR2C2, NR2F1, NR2F2, NR4A2, NR4A3, NR6A1, NRARP, NRBP1, NRCAM, NRF1, NRG2, NRGN, NRIP1, NRM, NRP1,
NRXN2, NSD1, NSMAF, NSMCE2, NSMCE3, NSMCE4A, NSUN2, NSUN3, NSUN4, NSUN5, NSUN7, NT5C, NT5DC3, NT5E, NTAQ1, NTMT1, NTSR2, NUAK1, NUB1, NUBP1, NUCB2, NUCKS1, NUDCD1, NUDCD3, NUDT15,
NUDT19, NUDT3, NUDT5, NUDT6, NUDT8, NUDT9, NUF2, NUFIP1, NUFIP2, NUP155, NUP188, NUP37, NUP50, NUP54, NUSAP1, NWD1, NXN, NXNL2, NXPH1, NXPH3, NXT1, NYAP1, OAS3, OCLN, ODAM,
ODR4, OIP5, OLFM1, OLMALINC, ONECUT1, OPA1, ORAI3, ORMDL1, OSBPL10, OSBPL1A, OSBPL8, OSGEPL1, OSGIN1, OSGIN2, OSMR, OSR2, OSTF1, OTUB1, OTUB2, OTUD1, OTUD7B, OTULIN, OTULINL, OTX1, OVOL1,
OVOL2, OXLD1, OXR1, OXSR1, OXTR, P2RX4, P2RY2, P3H2, P3H4, P4HA1, P4HA2, PA2G4, PA2G4P4, PABPC1, PABPC1L, PABPC4L, PACC1, PACS1, PACS2, PAFAH1B3, PAG1, PAICS, PAK2, PALB2, PALM2AKAP2,
PALS1, PAN3, PAN3-AS1, PAPOLA, PAQR4, PAQR8, PARD3, PARD3B, PARD6A, PARD6G, PARM1, PARP2, PARP4, PARP9, PARPBP, PASK, PATJ, PATZ1, PAWR, PAX5, PAX9, PAXBP1, PAXBP1-AS1, PAXIP1, PAXX,
PBLD, PBX3, PCBD2, PCBP1, PCBP1-AS1, PCBP2, PCCA, PCDHAC2, PCF11, PCIF1, PCK2, PCLO, PCM1, PCMTD2, PCNT, PCNX1, PCNX4, PCOLCE2, PCP4, PCSK2, PCTP, PCYOX1L, PCYT1A, PDAP1, PDCD10,
PDCD4, PDCD6, PDCD6IP, PDCL3, PDE5A, PDE8A, PDGFA, PDIA5, PDIA6, PDK1, PDLIM5, PDLIM7, PDP1, PDS5A, PDSS1, PDSS2, PDXDC1, PDXK, PDZD8, PDZK1, PEBP1, PEDS1, PEDS1-UBE2V1, PELP1, PEMT,
PERP, PEX13, PEX16, PEX2, PEX3, PEX7, PFAS, PFKFB3, PFKFB4, PFKL, PFKM, PFKP, PFN1, PFN2, PFN4, PGAM5, PGD, PGGT1B, PGM3, PGS1, PHAX, PHC3, PHETA1, PHF10, PHF19,
PHF2, PHF21A, PHGDH, PHKA2, PHLDA1, PHLDA2, PHLDA3, PHLDB1, PHLDB3, PHOSPHO2, PHOSPHO2-KLHL23, PHRF1, PHTF1, PHYH, PI4KA, PIAS3, PIAS4, PIERCE1, PIEZO1, PIGA, PIGC, PIGL, PIGM, PIGP, PIGT,
PIGU, PIGX, PIGY, PIGZ, PIK3C2G, PIK3IP1, PIK3R1, PIK3R2, PIK3R3, PIK3R4, PIKFYVE, PIM1, PIMREG, PINX1, PIP5K1A, PIP5K1B, PISD, PITPNC1, PITPNM1, PITRM1, PITX1, PIWIL3, PJVK, PKDCC, PKIG,
PKM, PKMYT1, PKN3, PKP2, PKP4, PLA2G4B, PLCB4, PLCG2, PLCXD1, PLCXD2, PLCXD3, PLD1, PLEC, PLEKHA3, PLEKHA7, PLEKHA8P1, PLEKHD1, PLEKHG2, PLEKHG3, PLEKHH1, PLEKHH3, PLEKHO1, PLGRKT, PLIN2, PLIN5,
PLK2, PLK3, PLK4, PLLP, PLOD1, PLOD2, PLOD3, PLPP1, PLPP2, PLS1, PLSCR1, PLSCR4, PLXNA4, PLXNB3, PLXND1, PM20D2, PMAIP1, PMEPA1, PMF1, PMF1-BGLAP, PMS1, PNLIPRP1, PNN, PNPLA7, PNPO,
PNPT1, PNRC1, POC1B, POC1B-GALNT4, POC5, POFUT3, POFUT4, POGK, POGLUT1, POGZ, POLD2, POLD3, POLDIP2, POLE, POLE2, POLE3, POLE4, POLM, POLQ, POLR1C, POLR1D, POLR1F, POLR1G, POLR1H, POLR2A,
POLR2B, POLR2D, POLR2J4, POLR3B, POLR3C, POLR3E, POLR3G, POLR3GL, POLR3H, POM121C, POM121L2, POP1, POR, POT1, POU2F1, POU4F2, PP14571, PPA2, PPARD, PPARG, PPARGC1B, PPAT, PPDPF, PPFIA3, PPIA,
PPIC, PPIL1, PPIL4, PPIL6, PPL, PPM1B, PPM1H, PPM1K, PPM1L, PPME1, PPOX, PPP1CB, PPP1CC, PPP1R13B, PPP1R13L, PPP1R14B, PPP1R26, PPP1R37, PPP1R3C, PPP1R3E, PPP1R42, PPP1R7, PPP2R3A, PPP2R5A, PPP2R5E,
PPP3CB, PPP3CC, PPP3R1, PPP4R3A, PPP6R1, PPRC1, PPWD1, PRADC1, PRC1, PRDM15, PRDM6, PRECSIT, PRELID1, PRELID2, PRELID3A, PRELID3B, PREPL, PRIM2, PRIMA1, PRIMPOL, PRKAA1, PRKAB1, PRKAB2, PRKAG2, PRKAR1A,
PRKAR1B, PRKCA, PRKCE, PRKCH, PRKD1, PRKDC, PRKRA, PRLR, PRMT2, PRMT2IP, PRMT3, PRMT6, PRMT9, PRNP, PROM2, PROS1, PROSER1, PRPF18, PRPF38B, PRPF40A, PRPF40B, PRPH, PRPSAP1, PRR11, PRR14L,
PRR15, PRR15L, PRR18, PRR19, PRRT3, PRSS22, PRSS23, PRSS41, PRTG, PRUNE2, PRXL2A, PRXL2C, PSEN2, PSMA3-AS1, PSMA7, PSMC1, PSMC2, PSMC3, PSMD14, PSMD2, PSMD3, PSMD7, PSMD9, PSME1, PSME3,
PSME4, PSMG1, PSMG2, PSMG3, PTBP3, PTCD2, PTDSS2, PTEN, PTGER2, PTGER4, PTGES, PTGES2, PTGFRN, PTGR2, PTHLH, PTK2, PTK6, PTK7, PTMA, PTOV1, PTP4A1, PTPN11, PTPN14, PTPN18, PTPN21,
PTPN4, PTPRE, PTPRK, PTRH1, PTRHD1, PTTG1IP, PUM1, PUM3, PURA, PUS1, PUS10, PUS7, PVT1, PWP1, PWP2, PWWP2A, PXMP2, PXT1, PXYLP1, PYCR1, PYCR3, PYDC1, PYGL, PYGO2, PYM1,
QKI, QPCT, QTGAL, QTRT1, RAB11A, RAB11FIP3, RAB11FIP5, RAB14, RAB20, RAB24, RAB25, RAB26, RAB27B, RAB2B, RAB33B, RAB36, RAB37, RAB39A, RAB3A, RAB3C, RAB3IP, RAB40C, RABEPK, RABGAP1, RABGAP1L,
RABGEF1, RABGGTA, RABIF, RAD1, RAD17, RAD51, RAD51AP1, RAD9A, RAET1K, RAET1L, RAI1, RAI14, RALA, RANBP1, RANBP17, RANBP6, RANBP9, RAP1GDS1, RAP2B, RAPGEF1, RAPGEF3, RAPGEF6, RASA1, RASA2, RASA3,
RASAL1, RASAL2, RASD1, RASEF, RASGRP1, RASIP1, RASL11A, RASSF3, RAVER1, RB1, RBBP7, RBBP8NL, RBFA, RBL1, RBL2, RBM14, RBM14-RBM4, RBM15, RBM17, RBM27, RBM42, RBM43, RBM45, RBM47, RBM4B,
RBMS1, RC3H2, RCAN1, RCAN2, RCAN3, RCAN3AS, RCCD1, RCE1, RCOR1, RDH10, RDH11, RDH13, RDX, RECQL, REEP5, REL, RELA, RELB, RELL1, RELT, REPIN1, REPS1, RERG, RESF1, RETREG1,
RETSAT, REV1, REV3L, REX1BD, REXO4, RFC2, RFC3, RFC4, RFC5, RFESD, RFK, RFX2, RFX3, RFXANK, RGL1, RGL2, RGS10, RGS16, RGS5, RGS6, RGS7BP, RGS9, RGS9BP, RHBDD1, RHBDF1,
RHOBTB3, RHOC, RHOD, RHOF, RHOQ, RHPN2, RIC1, RIC8B, RICTOR, RIDA, RILP, RILPL2, RIMS2, RIN1, RING1, RINT1, RIOK1, RIOK3, RIOX1, RIOX2, RIPK2, RIPOR1, RITA1, RMC1, RMDN1,
RMI1, RMND1, RMND5B, RNASE4, RNASEH2B, RNASET2, RND2, RND3, RNF103, RNF114, RNF115, RNF13, RNF130, RNF138P1, RNF144B, RNF149, RNF166, RNF168, RNF170, RNF187, RNF19A, RNF207, RNF216, RNF216P1, RNF223,
RNF224, RNF32, RNF32-DT, RNF34, RNF39, RNF43, RNF44, RNF7, RNFT2, RNMT, RNPS1, RNU11, RNU4ATAC, RO60, ROCK1, ROGDI, ROPN1B, RP9, RP9P, RPAP3, RPIA, RPL18, RPL26, RPL30, RPL32P3,
RPL36AL, RPL37, RPL39L, RPL41, RPL7, RPL7A, RPN2, RPP25, RPP25L, RPP38, RPP38-DT, RPP40, RPPH1, RPRD2, RPS10P7, RPS14, RPS19, RPS27L, RPS4X, RPS6KA4, RPS6KL1, RPS7, RPSA, RPSA2, RRAGD,
RRAS, RREB1, RRM1, RRM2, RRM2B, RRP1, RRP15, RRS1, RSAD1, RSBN1L, RSPH3, RSRC1, RSRP1, RTF2, RTKN, RTKN2, RTL10, RTN1, RTN4, RTN4RL1, RTTN, RUBCN, RUBCNL, RUFY1, RUNDC3A,
RUNDC3B, RUSC1-AS1, RUSC2, RUSF1, RWDD2A, RWDD2B, RWDD4, RXRA, RXYLT1, S100A1, S100A10, S100A11, S100A4, S100PBP, S1PR2, S1PR3, SAAL1, SACK1B, SACK1D, SACM1L, SALL4, SAMD10, SAMD13, SAMD4A, SAMD8,
SAMM50, SAMTOR, SANBR, SAP130, SAPCD2, SAV1, SAXO2, SAXO6, SAYSD1, SCAF1, SCAF11, SCAF8, SCAMP1, SCAMP5, SCAND1, SCARB2, SCARNA2, SCARNA6, SCCPDH, SCD, SCD5, SCFD1, SCFD2, SCGB1D2, SCIN,
SCLY, SCMH1, SCML1, SCN9A, SCNN1B, SCO1, SCO2, SCP2, SCRIB, SCRN2, SCRN3, SCRT1, SDAD1, SDC1, SDC2, SDC4, SDCBP, SDCCAG8, SDE2, SDHAP3, SDK1, SDK2, SDR16C5, SEC13, SEC16A,
SEC22B, SEC23A, SEC24A, SEC24B, SEC24B-AS1, SEC24D, SEC61A2, SEC61B, SEC63, SECISBP2, SELENOH, SELENOM, SELENOS, SEM1, SEMA3B, SEMA3C, SEMA4B, SEMA4C, SEMA5A, SEMA6A, SENP1, SENP3, SENP3-EIF4A1, SENP6, SEPHS1,
SEPHS2, SEPTIN7, SEPTIN9, SERAC1, SERP1, SERPINA3, SERPINB6, SERPINI1, SERTAD2, SERTAD4, SERTAD4-AS1, SESN1, SETD1A, SETD1B, SETD2, SETD3, SETD5, SETD9, SETX, SEZ6L2, SFI1, SFT2D2, SFXN1, SFXN2, SGK3,
SGMS1, SGMS2, SGO1, SGPP1, SH2B1, SH2B2, SH2D4B, SH3BGR, SH3GLB2, SH3RF1, SH3YL1, SHARPIN, SHB, SHCBP1, SHFL, SHISA9, SHLD2, SHOX2, SHQ1, SHTN1, SIAH2, SIGIRR, SIGLEC5, SIK1, SIN3A,
SINHCAF, SIRT1, SIRT4, SIRT5, SIRT6, SIX2, SIX4, SIX5, SKA2, SKA3, SKIL, SKOR1, SKP1, SLAIN2, SLBP, SLC10A7, SLC12A2, SLC12A9, SLC15A4, SLC16A1, SLC16A10, SLC16A6, SLC16A9, SLC19A1, SLC19A2,
SLC1A1, SLC1A2, SLC1A4, SLC20A1, SLC20A2, SLC22A15, SLC22A17, SLC22A23, SLC22A4, SLC22A5, SLC24A4, SLC25A10, SLC25A13, SLC25A15, SLC25A16, SLC25A21, SLC25A23, SLC25A24, SLC25A27, SLC25A28, SLC25A29, SLC25A30, SLC25A35, SLC25A36, SLC25A38,
SLC25A40, SLC25A45, SLC25A51, SLC26A4, SLC26A5, SLC27A1, SLC27A2, SLC27A3, SLC27A4, SLC29A1, SLC29A2, SLC29A3, SLC2A1, SLC2A10, SLC2A13, SLC2A4, SLC2A4RG, SLC2A6, SLC30A3, SLC30A9, SLC33A2, SLC35A4, SLC35B4, SLC35C1, SLC35D3,
SLC35D4, SLC35E4, SLC35F5, SLC35F6, SLC35G1, SLC35H1, SLC37A3, SLC38A1, SLC38A10, SLC38A11, SLC38A2, SLC39A13, SLC39A14, SLC39A3, SLC39A6, SLC41A1, SLC43A2, SLC44A1, SLC44A2, SLC45A3, SLC45A4, SLC46A2, SLC46A3, SLC47A1, SLC48A1,
SLC4A1AP, SLC50A1, SLC52A2, SLC5A6, SLC5A8, SLC66A3, SLC6A6, SLC71A1, SLC7A11, SLC7A6, SLC8A2, SLC8A3, SLC9A2, SLC9B2, SLC9D1, SLCO4A1, SLCO4C1, SLCO5A1, SLF1, SLIRP, SLIT1, SLITRK6, SLK, SLMO2-ATP5E, SLX4IP,
SLX9, SMAD1, SMAD3, SMAD4, SMAD5, SMAD6, SMAGP, SMARCA2, SMARCA5, SMARCC2, SMARCD1, SMARCD2, SMC3, SMC5, SMC6, SMCR8, SMG6, SMG7, SMG7-AS1, SMG8, SMIM12, SMIM14, SMIM15, SMIM19, SMIM29,
SMIM3, SMIM5, SMIM7, SMIM8, SMPD2, SMPDL3A, SMS, SMYD5, SNAI1, SNAI2, SNAI3, SNAP23, SNAP25, SNAP29, SNAP47, SNAPC3, SNAPC4, SNAPC5, SNED1, SNHG11, SNHG12, SNHG15, SNHG7, SNORA11B, SNORA16A,
SNORA17A, SNORA26, SNORA44, SNORA57, SNORA6, SNORA71E, SNORA9, SNORD125, SNORD12C, SNORD2, SNORD24, SNORD36B, SNORD63, SNRNP200, SNRNP27, SNRPA1, SNRPB2, SNRPD1, SNRPD3, SNRPE, SNRPF, SNTB1, SNTG1, SNX1, SNX11,
SNX13, SNX14, SNX15, SNX17, SNX3, SNX30, SNX33, SNX4, SNX6, SNX8, SOAT1, SOBP, SOCS2, SOCS3, SOCS4, SON, SORBS1, SOS1, SOS2, SOWAHB, SOX13, SOX4, SOX8, SOX9, SP3,
SP4, SPAG5, SPAG5-AS1, SPART-AS1, SPAST, SPATA2, SPATA2L, SPATA33, SPATS2, SPATS2L, SPC24, SPDEF, SPECC1, SPG7, SPHK1, SPHK2, SPINT1, SPIRE1, SPNS1, SPOCD1, SPOPL, SPPL2A, SPR, SPRED1, SPRED2,
SPRING1, SPRYD3, SPRYD4, SPSB2, SPSB4, SPTAN1, SPTLC2, SPTSSB, SQLE, SQSTM1, SRC, SRD5A1, SRD5A3, SREK1, SRF, SRGAP1, SRI, SRP14, SRP72, SRPK1, SRPK2, SRR, SRRD, SRRM3, SRRM4,
SRSF12, SRSF3, SRSF8, SS18, SS18L1, SSB, SSBP1, SSBP2, SSH3, SSNA1, SSR3, SSR4P1, SST, SSTR1, SSTR2, ST20, ST20-AS1, ST20-MTHFS, ST3GAL1, ST3GAL5, ST6GAL1, ST6GALNAC2, ST6GALNAC6, ST7L, ST8SIA6,
STAG1, STAMBPL1, STAP2, STARD10, STARD4, STARD7, STAT1, STAT2, STAU2, STBD1, STC2, STEAP2, STEAP3, STEAP4, STIM1, STK10, STK11IP, STK17A, STK17B, STK3, STK32C, STK39, STK4, STKLD1, STMN1,
STMN3, STMP1, STOM, STOML1, STRADA, STRIP2, STT3B, STUB1, STX10, STX11, STX16, STX16-NPEPL1, STX17, STX18, STX6, STX7, STX8, STXBP1, STXBP3, STXBP5L, STXBP6, STYK1, STYX, STYXL1, SUCLG1,
SUCO, SUGCT, SUGT1P3, SULT1A1, SULT2B1, SUMO3, SUN2, SUPT3H, SUPT4H1, SUPT7L, SURF1, SURF2, SURF4, SUSD6, SUV39H2, SV2C, SVIL, SVIP, SVOP, SYBU, SYCP2, SYDE2, SYNCRIP, SYNE2, SYNGR2,
SYNJ1, SYNJ2, SYPL1, SYPL2, SYT10, SYT11, SYT12, SYT17, SYT5, SYT7, SYT8, TAB2, TACR1, TACSTD2, TADA1, TADA2B, TADA3, TAF11, TAF1B, TAF1C, TAF3, TAF4, TAF4B, TAF8, TAF9,
TAGLN2, TAOK3, TARP, TARS1, TARS2, TARS3, TAX1BP1, TBC1D12, TBC1D13, TBC1D16, TBC1D19, TBC1D23, TBC1D24, TBC1D30, TBC1D31, TBC1D5, TBC1D7, TBC1D9, TBC1D9B, TBCC, TBCD, TBCE, TBCEL, TBL1X, TBL1XR1,
TBL3, TBPL1, TBR1, TBX1, TBX3, TBX6, TCEA1, TCEA2, TCERG1, TCF12, TCF25, TCF7L1, TCHHL1, TCHP, TCP11L1, TCTN1, TDP1, TDRD5, TDRD7, TDRKH, TEAD1, TEAD3, TEC, TECPR1, TEDC1,
TEF, TEFM, TENT4A, TENT4B, TENT5A, TENT5C, TEP1, TESC, TESMIN, TEX10, TEX2, TEX22, TEX261, TEX264, TFAM, TFAP2C, TFAP4, TFB2M, TFDP2, TFF1, TFF3, TFPI2, TFRC, TGFA, TGFB1,
TGFB2, TGFBI, TGFBR2, TGIF2, TGIF2-RAB5IF, TGM1, TGS1, THAP1, THAP10, THAP12, THAP7, THAP7-AS1, THAP8, THBD, THBS1, THBS3, THEM4, THEM6, THNSL1, THOC7, THRB, THSD1P1, THUMPD1, TICAM1, TICRR,
TIFA, TIGD1, TIGD2, TIGD5, TIMCC, TIMELESS, TIMM17A, TIMM22, TIMM29, TIMM9, TIPARP, TIPARP-AS1, TJP2, TKT, TLCD1, TLL2, TLNRD1, TM7SF2, TM9SF1, TMA16, TMBIM4, TMC5, TMC7, TMC8, TMCC2,
TMCC3, TMED10, TMED2, TMED5, TMED7, TMED7-TICAM2, TMED9, TMEM105, TMEM116, TMEM120A, TMEM127, TMEM132A, TMEM134, TMEM14C, TMEM150A, TMEM167B, TMEM168, TMEM17, TMEM170A, TMEM170B, TMEM181, TMEM184A, TMEM185B, TMEM192, TMEM198,
TMEM198B, TMEM205, TMEM219, TMEM221, TMEM222, TMEM229B, TMEM237, TMEM242, TMEM243, TMEM245, TMEM263, TMEM267, TMEM268, TMEM37, TMEM38A, TMEM41A, TMEM44, TMEM50A, TMEM50B, TMEM63A, TMEM63B, TMEM64, TMEM65, TMEM68, TMEM70,
TMEM87B, TMEM94, TMEM97, TMOD3, TMPPE, TMPRSS11F, TMSB10, TMSB4X, TMTC2, TMUB1, TMX3, TNC, TNFRSF11B, TNFRSF12A, TNFSF15, TNIK, TNK2, TNPO1, TNRC18, TNS2, TOB1, TOB2, TOM1L1, TOM1L2, TOMM22,
TOMM34, TOMM6, TONSL, TOP3A, TOP3B, TOP6BL, TOPORS, TOR1A, TOX4, TP53, TP53BP2, TP53I3, TP53INP1, TP53TG1, TPBG, TPD52, TPD52L1, TPH2, TPK1, TPM1, TPR, TPRKB, TRAF1, TRAF2, TRAF3IP2-AS1,
TRAF4, TRAF5, TRAF6, TRAM1, TRANK1, TRAP1, TRAPPC10, TRAPPC11, TRAPPC14, TRAPPC5, TRAPPC9, TRDMT1, TRERF1, TRIAP1, TRIB1, TRIL, TRIM2, TRIM24, TRIM25, TRIM3, TRIM32, TRIM34, TRIM38, TRIM41, TRIM46,
TRIM47, TRIM56, TRIM59, TRIM6, TRIM6-TRIM34, TRIM67, TRIM7, TRIM71, TRIM72, TRIM9, TRIO, TRIP12, TRIP13, TRIP4, TRIQK, TRIR, TRMT10A, TRMT2A, TRMT61B, TRNAU1AP, TROAP, TRUB2, TSC22D2, TSC22D4, TSEN15,
TSEN2, TSEN34, TSEN54, TSFM, TSG101, TSGA10, TSKU, TSLIG3A, TSLIG3B, TSPEAR, TSPYL1, TSTD2, TTC16, TTC19, TTC21B, TTC27, TTC3, TTC31, TTC32, TTC33, TTC39B, TTC39C, TTC5, TTC8, TTC9,
TTF2, TTK, TTLL1, TTLL11, TTLL3, TTLL4, TTLL5, TTLL6, TUBA1B, TUBA1C, TUBB2B, TUBB4B, TUBGCP3, TUBGCP5, TUSC1, TUT1, TWNK, TWSG1, TXLNA, TXNDC11, TXNDC9, TXNRD2, TXNRD3, TYMS, TYMSOS,
TYSND1, TYW2, UACA, UAP1, UAP1L1, UBA6, UBALD1, UBC, UBE2D1, UBE2D2, UBE2F, UBE2F-SCLY, UBE2J1, UBE2O, UBE2Q1, UBE2Q2, UBE2Q2P1, UBE2R2, UBE2Z, UBE3B, UBE3D, UBE4B, UBFD1, UBL4A, UBLCP1,
UBR5, UBTD2, UBTF, UBXN7, UCHL5, UCK2, UCKL1, UCP2, UEVLD, UFL1, UFSP1, UFSP2, UGCG, UGDH, UGGT2, UGP2, UGT1A6, UHRF1, UHRF2, UIMC1, ULBP3, ULK1, ULK2, ULK3, UNC13B,
UNC13D, UNC45A, UNC50, UNC5B, UNC5C, UNC93B1, UNG, UPF3A, UPK3B, UPP1, UQCC3, UQCC4, URB1, URB1-DT, URM1, UROS, USF2, USP12, USP13, USP2, USP20, USP3, USP30, USP34, USP36,
USP39, USP45, USP6NL, USP7, USPL1, UST, UTP18, UTP20, UTP23, UTP25, UTP3, UTS2B, VANGL1, VASP, VAV2, VAX2, VCL, VCP, VCPKMT, VDAC1, VDAC2, VEGFA, VEZF1, VGF, VGLL4,
VHL, VIM, VKORC1, VMA12, VOPP1, VPS11, VPS13A, VPS26B, VPS26C, VPS28, VPS33A, VPS35L, VPS37B, VPS37C, VPS37D, VPS53, VPS54, VPS72, VPS8, VPS9D1, VRK1, VSIG10, VSTM2A, VTA1, VTI1B,
VWA8, VWCE, WARS1, WASF1, WASHC5, WASL, WBP4, WDFY1, WDHD1, WDR11, WDR20, WDR25, WDR27, WDR3, WDR31, WDR35, WDR36, WDR37, WDR41, WDR43, WDR45B, WDR53, WDR54, WDR62, WDR74,
WDR89, WDR97, WDSUB1, WFDC3, WNT1, WNT3, WNT9A, WRAP53, WRNIP1, WSCD2, WTAP, WWC1, WWC2, WWC2-AS2, WWC3, WWOX, WWTR1-AS1, XKR7, XKR8, XKR9, XPA, XPC, XPO1, XPOT, XRN2,
XTBD1, XXYLT1, XYLB, XYLT2, YAF2, YAP1, YARS1, YBEY, YBX2, YEATS4, YIF1A, YIPF2, YIPF3, YIPF4, YJU2, YLPM1, YPEL2, YPEL3, YTHDF1, YWHAE, YWHAG, YWHAZ, YY1, ZBED3, ZBTB1,
ZBTB10, ZBTB11, ZBTB2, ZBTB25, ZBTB26, ZBTB34, ZBTB35, ZBTB4, ZBTB42, ZBTB45, ZBTB7A, ZBTB7B, ZC2HC1C, ZC3H10, ZC3H14, ZC3H15, ZC3H18, ZC3H3, ZC3H4, ZC3H6, ZC3H8, ZC3HAV1, ZCCHC10, ZCCHC2, ZCCHC4,
ZDHHC13, ZDHHC14, ZDHHC17, ZDHHC22, ZDHHC24, ZDHHC4, ZDHHC7, ZEB1, ZEB1-AS1, ZER1, ZFAND5, ZFAND6, ZFAS1, ZFAT, ZFHX3, ZFP1, ZFP14, ZFP2, ZFP36, ZFP36L1, ZFP36L2, ZFP62, ZFP64, ZFPL1, ZFPM1,
ZFTRAF1, ZFX, ZFYVE16, ZFYVE26, ZG16, ZGPAT, ZHX1, ZHX1-C8orf76, ZHX2, ZKSCAN2, ZKSCAN8, ZMAT3, ZMIZ1, ZMPSTE24, ZMYND19, ZNF10, ZNF107, ZNF114, ZNF136, ZNF141, ZNF142, ZNF148, ZNF18, ZNF181, ZNF212,
ZNF23, ZNF239, ZNF24, ZNF25, ZNF251, ZNF26, ZNF263, ZNF276, ZNF277, ZNF280D, ZNF281, ZNF282, ZNF287, ZNF3, ZNF318, ZNF324B, ZNF335, ZNF337, ZNF34, ZNF341, ZNF346, ZNF354A, ZNF354B, ZNF354C, ZNF367,
ZNF384, ZNF385B, ZNF394, ZNF398, ZNF410, ZNF420, ZNF425, ZNF433, ZNF438, ZNF44, ZNF441, ZNF48, ZNF487, ZNF491, ZNF497, ZNF503, ZNF503-AS1, ZNF503-AS2, ZNF517, ZNF544, ZNF554, ZNF555, ZNF562, ZNF564, ZNF568,
ZNF569, ZNF57, ZNF570, ZNF572, ZNF576, ZNF579, ZNF581, ZNF584, ZNF589, ZNF592, ZNF618, ZNF621, ZNF623, ZNF639, ZNF641, ZNF646, ZNF664, ZNF664-RFLNA, ZNF668, ZNF669, ZNF670, ZNF670-ZNF695, ZNF678, ZNF695, ZNF696,
ZNF7, ZNF70, ZNF700, ZNF706, ZNF74, ZNF740, ZNF746, ZNF750, ZNF76, ZNF764, ZNF766, ZNF767P, ZNF77, ZNF775, ZNF778, ZNF783, ZNF785, ZNF786, ZNF787, ZNF800, ZNF805, ZNF821, ZNF829, ZNF84, ZNF860,
ZNFX1, ZNHIT1, ZNHIT2, ZNHIT3, ZNRD2, ZNRF1, ZNRF2P1, ZSCAN25, ZSCAN31, ZSCAN9, ZSWIM6, ZSWIM7, ZYX, ZZZ3
